NEURL4
Homo sapiens, Harmonizome dataset Pathway Commons Protein-Protein Interactions

neuralized E3 ubiquitin protein ligase 4. The protein encoded by this gene is predicted and it includes two isoforms resulting from two alternatively spliced transcript variants. [provided by RefSeq, Jul 2008] (NCBI Entrez Gene Database, 84461)

Link: http://www.ncbi.nlm.nih.gov/gene/84461
Set type: interacting protein
Association: protein-protein associations from low-throughput or high-throughput protein-protein interaction data
Measurement: association by data aggregation

Genes (122):
A2M ACADM ACADSB APBA2 ATAD1 ATAD3A ATAD3B ATP6AP2 BEGAIN BLM CALM1 CAMK2G CCNF CCP110 CDK1 CEP170 CEP170B CEP250 CEP290 CEP76 CEP97 CNTROB CSE1L CSNK2A2 DBNL
DMWD DOCK7 ECI2 EIF2S3 EIF3C EIF3E FECH FKBP8 GCN1 GPI GPT2 HERC2 HMOX2 KDM1A KHDRBS1 KIFC3 KTN1 LRPPRC LRRC59 MAP7D1 MAPK6 MAPKAPK5 MPDZ MRPS22 MYO1A
MYO1C N4BP3 NRDC NT5C2 NUP153 NUP160 OBSL1 PALS1 PARD3 PARK7 PCM1 PCYT1A PDHA1 PLEC PLEKHA7 PLK1 POLDIP3 POLR2A PSMA7 PSMC1 PSMD11 PSMD12 PSMD2 PSMD5 PSMD6
PSMD7 PYGL RAD17 RALY RANBP9 RFC2 RFC3 RFC4 RGPD6 RPA1 RPA2 RPA3 SAAL1 SARS2 SASS6 SEC61A1 SEC61A2 SLC1A5 SMARCAL1 SNAPIN SPNS1 SRPRB SSBP1 SUCLG2 SUN2
SYTL4 TMEM33 TNPO3 TOP3A TP53 TRIM21 TWNK UBC UBE3A UCHL3 UNC45A USP19 USP20 USP33 VAC14 VAPA VAPB WDR62 YTHDC2 ZNF106 ZNF770 ZNRD2
